# tRNA aminoacylation for protein translation

Organism: Canis lupus familiaris
Source: Gene Ontology annotations
Aspect: biological process
Evidence codes: IEA electronic annotation

The synthesis of aminoacyl tRNA by the formation of an ester bond between the 3'-hydroxyl group of the most 3' adenosine of the tRNA and the alpha carboxylic acid group of an amino acid, to be used in ribosome-mediated polypeptide synthesis.

Genes annotated directly: involved in, IEA (36):
DALRD3, HARS1, HARS2, NARS1, LARS1, EPRS1, GARS1, IARS1, CARS2, PARS2, YARS2, TARS1, WARS2, RARS1, A0A8I3PSZ3, MARS2, SARS1, LARS2, CARS1, EARS2, A0A8I3Q698, VARS2, TARS2, YARS1, KARS1,
RARS2, VARS1, WARS1, IARS2, TARS3, SARS2, MARS1, DARS1, DARS2, NARS2, QARS1

Further genes annotated to more specific terms (9):
A0A8I3NA09, A0A8I3RZY9, AARS1, AARS2, FARS2, FARSA, LOC119881735, LOC480510, LRRC47

Identifier: GO:0006418
Parent terms: is a tRNA aminoacylation; part of translation
Child terms with annotated genes: alanyl-tRNA aminoacylation (3); arginyl-tRNA aminoacylation (3); asparaginyl-tRNA aminoacylation (3); aspartyl-tRNA aminoacylation (2); cysteinyl-tRNA aminoacylation (2); glutamyl-tRNA aminoacylation (2); glutaminyl-tRNA aminoacylation (1); glycyl-tRNA aminoacylation (1); histidyl-tRNA aminoacylation (3); isoleucyl-tRNA aminoacylation (2); leucyl-tRNA aminoacylation (2); lysyl-tRNA aminoacylation (1); methionyl-tRNA aminoacylation (2); phenylalanyl-tRNA aminoacylation (6); prolyl-tRNA aminoacylation (2); seryl-tRNA aminoacylation (2); threonyl-tRNA aminoacylation (3); tryptophanyl-tRNA aminoacylation (2); tyrosyl-tRNA aminoacylation (3); valyl-tRNA aminoacylation (2); tRNA aminoacylation for mitochondrial protein translation (7)
